microRNA: gga-miR-135a-2-3p
Species: Gallus gallus
Database: miRDB v6.0
Method: targets predicted by MirTarget, scored from 50 to 100; a score above 80 is most likely real

Predicted targets, score 80 to 90 (11):
BRCC3 CAPN1 CCDC174 CLIC2 ETF1 FAM114A1 GATC HNRNPR KLF5L RASSF2 SYN3

Predicted targets, score 90 to 100 (4):
- CBR4 (carbonyl reductase 4)
- NSMCE1 (NSE1 homolog, SMC5-SMC6 complex component)
- STAC (SH3 and cysteine rich domain)
- CFAP90 (cilia and flagella associated protein 90)

Transcript models since retired from RefSeq, score 80 or more (13):
XM_015285654 XM_015297545 XM_004948400 XM_003642995 XM_015280412 XM_015280413 XM_015297546 XM_015285653 XM_015285370 XM_004934392 XM_015278566 XM_015278565 XM_015297543
